# RESPONSE TO LURASIDONE IN SCHIZOPHRENIA

Organism: Homo sapiens
Source: Enrichr library GWAS Catalog 2025
Set type: genes mapped to variants associated with a trait
Resource: https://www.ebi.ac.uk/gwas

Genes (11):
COL22A1, CTNNA2, DYNC2H1, EYS, KCNK9, MTF2, PDGFD, PRLR, SPEF2, STXBP5L, TENM4
